Set: Autosomal dominant preaxial polydactyly-upperback hypertrichosis syndrome ORPHA:476119
Species: Homo sapiens
Database: Enrichr library Orphanet Augmented 2021
Set type: genes associated with a disease
Resource: http://www.orphadata.org/

Genes (101):
A1CF, ABCG8, AGR2, AMBP, ANKS4B, APOC3, APOH, BCO1, C2orf72, C3orf85, C8A, CCL15, CDHR2, CHDH, CLDN2, CLDN3, CLRN3, CREB3L3, CYP2B6, DCDC2, DDC, DNAJC22, ELF3, ENTPD8, EPS8L3,
EXOC3L4, F11, F2, FABP1, FGA, FGB, FGG, FOXA1, FOXA2, FOXA3, GJB1, GOLT1A, GPRC5C, GPX2, GSTA1, HABP2, HMGCS2, HNF1A, HNF1B, HNF4A, HNF4G, IGFBP1, IHH, KIF12, KNG1,
KRT20, KRT8, LRRC31, MARVELD2, MARVELD3, MOGAT2, NPC1L1, NR0B2, NR1H4, NR5A2, OCLN, OTC, PAH, PLA2G12B, PRAP1, PRODH2, RND1, SERPINA4, SERPINA6, SERPINA7, SGK2, SHANK2, SHH, SLC17A1, SLC17A2,
SLC17A4, SLC2A2, SLC39A5, SOWAHB, SPINK1, SPIRE2, SULT2A1, TAT, TFF1, TM4SF4, TM4SF5, TMEM82, TMPRSS2, TOX3, TRIM15, TRIM31, TTR, UGT1A1, UGT1A3, UGT1A4, UGT1A6, UGT1A9, UGT2A3, UGT2B10, UGT2B15,
UGT2B7
